Organism: Homo sapiens
Source: CellMarker 2.0
Tissue: Liver
Condition: Hepatocellular Cancer

Marker genes (4):
- NGK7: experiment (PMID 32710922)
- CD3: experiment (PMID 32002283)
- ENTPD1 (ectonucleoside triphosphate diphosphohydrolase 1): reported as CD39; experiment (PMID 33262196)
- HLA-E (major histocompatibility complex, class I, E): experiment (PMID 32710922)

Cell type: T cell, Liver, Hepatocellular Cancer
Cell Ontology: CL:0000084
Papers: A classification based on tumor budding and immune score for patients with hepatocellular carcinoma. Oncoimmunology 2020 (PMID 32002283) | Association of inflammatory biomarkers with clinical outcomes in nivolumab-treated patients with advanced hepatocellular carcinoma. Journal of hepatology 2020 (PMID 32710922) | High-affinity neoantigens correlate with better prognosis and trigger potent antihepatocellular carcinoma (HCC) activity by activating CD39 + CD8 + T cells. Gut 2020 (PMID 33262196)
